Organism: Rattus norvegicus
Source: Rat Genome Database disease ontology annotations
Evidence codes: ISO sequence orthology

Genes annotated directly (2):
- Tnxb (tenascin XB): ISO from ClinVar PMID:25326637
- Col3a1 (collagen type III alpha 1 chain): ISO from ClinVar PMID:25326637; ISO PMID:7833919

Disease: Ehlers-Danlos syndrome hypermobility type
An Ehlers-Danlos syndrome that is characterized by joint hyperextensibility without skeletal deformity.
Identifier: DOID:14757
Synonyms: Benign hypermobility syndrome; EDS3; EDS III; Ehlers-Danlos syndrome type 3; Ehlers-Danlos syndrome type III
Parent terms: is a Ehlers-Danlos syndrome
